H3K9me3 megakaryocyte mm9 (part 2 of 2)
Mus musculus, Enrichr library ENCODE Histone Modifications 2015

Set type: genes marked by a histone modification in a cell type, from ChIP-seq
Resource: http://genome.ucsc.edu/ENCODE/downloads.html

Genes, continued:
Scgb2b24, Cplx1, Gm4971, Or10ad1c, Gm4792, C2cd4c, Kcna1, Vnn1, Mn1, Chp2, Lce1l, Fut9, Smpd3, Pcdhb15, Alyreffm17, Krtap13-24, Gm5460, 4921513I03Rik, Or11g7, Glb1l3, Dct, Col22a1, Gm13238, Sp110, Zfp112,
Or6c204, Prickle2, Lrrn1, Mir434, Tmem185b, Cyp3a11, Cyp2a12, Slco6d1, Dmc1, Neu2, Ilkap, Dmrta2, 1700066N21Rik, Alkal2, Diras2, Ube2d2b, Mir703, Ceacam13, Sirt5, Gm10714, Slc25a5, Nudt10, Sec22a, Skor1, Frem2,
Mir669a-4, Prlr, Lancl3, C87977, Prokr2, Tcl1, Tollip, Oxt, Svopl, Or52n4b, Krt88, Mir3108, 4933427I22Rik, Opn4, 4930584F24Rik, Lypd4, Mycs, Alk, Mpzl3, Foxd3, Or10g9, Krtap10-20, Arhgef28, 4930556N09Rik, Lmo1,
Gpr157, 1700054K19Rik, Cd302, Neb, Btbd35f2, Ppp1r26, 2900052N01Rik, Zfp268, Syn2, Cldn5, Krtap6-5, Rassf10, Or4a81, St6gal2, 4930401O12Rik, Htr1a, Nudt16l2, Slc5a8, Tex11, Farp1, Rtp2, Mir124a-2, Gm7056, 4930500L23Rik, App,
Ttc14, Rax, Zbtb10, Pcdhga5, Speer4f1, Fam149a, Ppp3r2, Mak, Zrsr2, Mir669a-10, Btbd35f7, Aadacl3, Usp35, Mup16, Gm9079, Mir410, Ripk4, Gm5071, Tmem47, Zfp873, Ccdc178, Spic, Ankrd69, Enpp3, Pcdhb16,
Vamp3, Pcdhb13, Crym, Acta1, Gm10790, Vmn1r169, Xkr6, Fgf10, Rnf133, Cyp1b1, Vmn1r48, 1700084J12Rik, Rprml, Efhd1, Artn, Abcc8, Colec12, Gm3893, Plaat1, Fbn2, Ido2, Gm53, Prh1, Rprl3, Plekhg4,
Tmc2, Rhbdf1, Krtap7-1, Plg, Pced1b, Nup62cl, Cmtm1, Ntm, 7420701I03Rik, Steap2, Pcdhga1, Sgcz, Or10am5, Guca1b, Pcdhb5, Elmo1, Tnxb, Kcne3, Maea, Mtmr7, Gm12409, Gm10439, Tnip1, Cited1, Or56a3b,
Cttn, Snord116, Or5p4, Tead4, Gm6567, Arhgef26, Pramel15, Cdx4, Scgb1b24, 1700091H14Rik, Ccsap, Or5ae1, Hoxa2, Cyp4f14, Papolb, Capn3, Prex2, Slc25a48, Ppp1r14c, Btbd35f11, Zxda, Sdk1, Ssxb10, Prkd1, Gm6194,
Lcn9, Fbxw18, Bmpr1b, Pdk3, Zfp85, Ccn6, Pax6os1, Foxo4, 4930564D02Rik, Defb7, Trim24, Trim67, Tac1, Ccn2, Hmgcll1, Ypel1, Frrs1l, Serpina12, AI314831, Scn1a, Defb43, 1700097N02Rik, Gm10653, Celf2, Sprr2i,
Cd2, 9430069I07Rik, Adgrf1, 1700007P06Rik, 9230112D13Rik, Mup9, Zfp108, Or2z9, Esrrg, Pcdh19, Tdpoz3, 1700060C16Rik, Zfp37, Msantd5f8, Pacsin1, Pcdha6, Snph, Gabrg3, Tslrn1, Foxe1, Ccdc185, Or5p66, Garin4, Tex19.1, Tex16,
Cimip5, G530011O06Rik, Sry, 1700054M17Rik, Serpina9, Hydin, Rbm3os, Lox, Klhl5, Or2z8, Esx1, Or52k2, 4933432G23Rik, Zfp985, Eif1ad6, Ccnq-ps2, Bcas1, Defb35, Pasd1, Spmip5, Kcng1, Frzb, Gldc, Piwil1, Tbx20,
Npffr2, Gm12505, Mllt1, Insyn1, Or8g54, Adgrl3, Pramel21, Spn-ps, Slc36a4, Tas2r119, Pou4f2, Usp26, 4930431F12Rik, Or4f52, Creg2, Zscan18, Zfp780b, Fzd2, Tfr2, 2810459M11Rik, Pde6a, Irs1, Tmem170, Samd7, Or4f7,
Lrriq1, Nkx2-9, Mex3b, Myo18b, Zic1, Ceacam14, Abca12, Galnt17, Rnf187, Nat8f5, Akr1d1, Jph1, Gpr158, Atp8b1, Adarb1, Slc30a2, Fignl2, Or10g1b, Ly6k, A630077J23Rik, Or6z7, Mirlet7b, Ccdc182, Imp3, Lgsn,
Or13c7d, Pcgf5, Ppp2r2b, Dlk2, Gfra3, Snap91, Usp17la, Rtl1, Syndig1, H2-M5, Ap1s2, Speer2, Galnt14, Pm20d2, Anapc4, Hspa2, Slc15a1, 2900097C17RIK, Ccdc159, Cyp3a41b, 4930433N12Rik, Meioc, Crybg3, Calb2, Gm15412,
Gm6116, Hand1, Gm9054, 2610524H06Rik, Cbln1os, Glt1d1, Gpc2, Pcdhb19, Dlgap1, Spmap2l, Pak5, Mfhas1, Epn2, Sox30, Rbmxl2, Krt32, Rhox9, Pinc, Krtap6-2, Gstt4, Fem1al, Chrm2, Slc24a4, Scgb2b20, Mup5,
Nlrp5-ps, Btbd35f12, Msantd5f6, Cavin4, Lpcat2, 4930447C04Rik, Bpifa5, Jade1, Mkx, Galntl6, Tln2, Gm12298, Vmn2r104, Dclk1, Mir1897, Mael, AI747448, Axin2, Zfp11, Gm1995, Fam241b, Or2t26, Mal2, Omt2a, Tmem120a,
Fbln7, Slc7a2, Abcg4, Zfp872, Or10g6, Gucy2e, Gdf10, Alyreffm9, Or6z5, Ceacam11, Ott, Speer4b, Zfp623, 2700046A07Rik, A730056A06Rik, Pcdha2, Atp11c, Rab11fip3, Ces1a, Slc28a2b, 4930519D14Rik, Ins1, Pramel25, Hspa1a, Rbak,
Apol6, Magel2, CK137956, Rnf227, Pcdha12, Fam135b, Trap1a, Timd4, BC027072, AI427809, Morc2b, Kcnq1ot1, Slc25a2, Boll, A730018C14Rik, Adamts3, Apoe, Gpr31b, Rgma, Gm2027, Chfr, Tmem132d, Mir541, Chrd, Psg25,
Ndufa1, Gm7609, Gm15080, 1700009J07Rik, H2bc18, B930018H19Rik, Mir1190, Clca4c-ps, Irs4, Gm21586, Slc5a7, Mir453, Casp12, Trhde, Pramel31, Chst10, Mir683-1, Nrk, Tbx3os1, Gm17769, Vmn1r23, Drd3, Cyp3a41a, Il13ra1, Sgpp2,
Gm9767, Dnah8, Trmt10c, Pax1, Guca1a, Pcdhgb6, Gm17830, Nr0b1, Pnlip, Mtus2, Ppp1r3f, Or10u4, Egflam, Apoo, Xkr4, Onecut1, Pramel39-ps, Sacs, Fam184a, Lipo1, Duxf4, Cdk16, Or14j2, Sox7, Vmn1r170,
Mir485, Tmem108, H60c, Mir488, 1700030C10Rik, Ociad2, Cfap73, Mir543, Rn4.5s, Or2g1, Lmod2, Mir323, Or3a4, Gsta5, 4933438B17Rik, Ear12, Zbtb33, Txndc2, Cd70, Serpina1b, 1700044K03Rik, Dll4, Gstm2, Izumo1, Gm3604,
5330411J11Rik, 9230009I02Rik, Bmp3, Nell1, Nckap1, Pcdhb17, Iglon5, Btbd35f28, Myo3a, Pde11a, Mgat4e, Cd40, Gm4349, D730045A05Rik, Flicr, Gimap8, Ccl19, Sned1, Gnasas1, Tmem102, Col15a1, 1700026D11Rik, A4galt, Nhsl2, Mir369,
Alyreffm16, Epha6, 1810018F18Rik, Ttc6, Pias2, Pigz, Grm3, Khdc3, Chrna5, Dppa5a, Gnai1, Dnai2, Or7e176, Asphd2, Mcub, Trpm4, Fgf13, Slc6a8, Tsku, Cnga4, Slc6a2, Gm4884, Egfr, Psg23, Traf3ip2,
Cxcl16, Pcdhga7, Pde8b, Cd300ld5, Magea8, Or10j27, Morf4l1-ps1, 4930483O08Rik, Or1d2, Foxl3, Fscn1, Atp6ap1l, Neurod2, Mup2, Serpina6, Rhox4f, Gm5095, Epha10, 2410018L13Rik, Zfp819, 1700100L14Rik, 1700001D01Rik, 6430411K18Rik, 2310079G19Rik, Srrm4os,
Sprr2a2, Or10q1, Gm10220, Pax9, Magea14, AI317395, Pdxk-ps, Dmwd, Erich2, 2310065F04Rik, Chst7, Cgnl1, Irgc, Serpina3j, Acacb, Zfp936, Best1, Cdh1, Gm15107, Mapk10, 4930470H14Rik, Zfp646, Slc9b2, Nxf2, Usp17le,
Naa11, Taar4, Or6z1, Zfp354b, Mir666, Gm1140, Fzd10os, 4930578E11Rik, Btnl2, Adcy3, Gm13034, Perm1, Vmn1r2, Fbxo17, Krtap12-23, H1f7, Sgce, 1700001J11Rik, Pcdhgb4, Krtap4-27, Pcdhga2, Onecut2, Spdye4a, Gad2, Pcdhgb5,
M1ap, Or1ad1, Fetub, Trim17, Fam124a, Cdk5r2, Gm7977, Slc10a4, Rnf215, Fstl1, Kcnc2, Gfpt2, Oxtr, Or10al2, Crhr2, 1700018B08Rik, Sh2d1b1, Rab40b, Muc4, Fbxw26, H4c17, Tm4sf4, Crisp2, 1700013H16Rik, Rprd1a,
4930438E09Rik, Pabpc2, Cypt12, Gm19277, Vwde, Ednrb, Paqr9, Fat3, Gm8363, Gm4832, 4930448H16Rik, Limch1, Prss55, Phyhip, Erich3, 4930546C10Rik, Mgat4f, Or52s19, Btbd35f16, Hspb3, Dysf, Sult2a3, Mthfd2l, Acot11, Fam163a,
Cda, Mir335, Rpgr, L3mbtl4, Crygd, Ccdc166, Wfdc2, Mir134, Slc25a38, Spata31f1b, Zfp981, Or2g25, Scoc, 2310043O21Rik, Rpl39l, Ccl27b, Tmem267, 4930474H20Rik, Mab21l1, 1700001K23Rik, Arnt2, Slitrk4, Map3k13, Alyreffm15, Igfbp7,
Slc5a5, Themis3, Gm15104, Glrb, Aard, Pramel1, Gm5592, Castor1, 1700128F08Rik, Hoxa5, Mcf2l, Rspo2, Phf21b, Thy1, Pdpn, Ric3, Prrt3, 1700020G17Rik, Nyx, Fsip2l, Asb18, 1700095A21Rik, Rhox6, Mir1952, Gm20756,
1700041C23Rik, Hcrtr2, Spin2d, Psg18, Pld5, 4933402C06Rik, Tktl1, Tdpoz5, 3110070M22Rik, Pou5f1-rs4, Lepr, Zmat4, Zfp354a, C2cd4d, Or5d38, Bckdhb, Cybrd1, Col9a1, Ndn, Itm2c, Clec12a, AI661453, Prlhr, Actl7b, 4933416E03Rik,
Cyp2b10, Hspa1l, 5430428K19Rik, Crmp1, Fcgbpl1, Pou4f1, BC052688, Vmn1r46, Ferd3l, Treh, Otop1, Vmn1r175, Lypd9, Scgb1b30, Hs6st3, Phldb2, Taf7l, Gm15091, 1700034K08Rik, Igfl3, 6330410L21Rik, Celsr1, Snapc3, Pdcd7, Sybu,
Kir3dl2, Plagl1, Or10h1b, Ar, Pcdhb6, Lmx1a, Dbx1, Pilrb1, Gykl1, Adora2b, Bean1, Ccdc89, Or2at4, Sycp1, Lrrfip1, Or2a5, Fgf20, Nol4, Bend5, Enho, Vmn1r215, Klhl22, Abracl, Gm17751, Gm4251,
Scgb1b20, 2310008N11Rik, Or13c25, Sohlh2, Gm20554, Trim62, Plekhd1os, 1700092E19Rik, Gm14634, 1700010J16Rik, Mup17, Kcnv2, 1700018F24Rik, Cts7, Iqcf6, Cnr2, Dnm3, Prss27, Obox5, Kctd8, Krtap10-4, H2-Q2, Prr5, Drc12, Lce3c,
Fbxo22, Vmn1r208, Ccdc158, Wnt5b, Garem2, Creb3l3, Nwd2, Prf1, 4930529L06Rik, Avpr1a, Rnf39, 1700030O20Rik, Sirpd, Gm15881, Cd300ld4, Scn9a, Tab3, 4930480K15Rik, Hmgb3, Or52s6, Mir679, Gcnt3, Slc22a16, Hsd17b2, Arhgef17,
Pdcl2, Ccdc17, Btbd35f3, Ptpro, St8sia1, Gm4297, Pou6f1, Gm7104, AI464131, Eef1e1, Gm13710, 4632428C04Rik, Krtap14, Top6bl, Or10p21, Ssx2ip, Usp13, Cimip4, Itga9, Tuba3b, Vmn2r29, Umod, Acmsd, 2200002J24Rik, 2410003L11Rik,
BC048507, A230070E04Rik, Or2f1b, Stxbp3-ps, MIR5109, Mir1197, Cd209c, Galr3, Ghsr, C030007H22Rik, 4930429D17Rik, Erich1, Trpv3, Nmur2, Adamts19, Nhs, Or1j20, Eddm13, Lrrc38, LOC100861615, A630019I02Rik, Tmem26, Acot5, Gm15127, Mir135a-2,
Zfp36l3, Or5m3b, Qng1, Or10p1, BB287469, Hs3st3a1, Anks6, Mid1ip1, AU016765, Sowaha, Pcdha8, D430020J02Rik, Sncaip, Gml2, Gm19689, Or10w1, 9330158H04Rik, Serpinb9f, Gm13057, Dtx4, Mtln, Cryge, Tcp11, Or2o1, Clvs2,
Fgfr2, Vmn2r11, Plbd1, Six2, Drc1, Col11a1, Arsj, 1700045I19RIK, C330024C12Rik, Clgn, Bace1, Wwtr1, 4930448I06Rik, Or4k48, 4930572K03Rik, Gm17644, Msantd5f10, Zfp980, Ngef, Meox2, Acp3, Tmem270, Asz1, Mrgpra3, Plek2,
4930448K20Rik, Ildr1, Entrep2, Zfp668, Spata16, Or52e3, Smgc, Pcdhgb1, Gm5779, Ptgis, Gpr176, Pnck, Lvrn, Dusp9, Obox2, Spmip3, 4930556M19Rik, Foxa2, Senp6, Mup7, Maged1, Fcmr, Obox7, Zmynd15, Ptpn5,
Mir379, Eid2, Rgr, Mir669a-6, Gprin2, Mup21, Actl6b, Brsk2, Sulf1, A930011G23Rik, Tdpoz4, 4930428E07Rik, Fam135a, 1700011L22Rik, Gm9839, Nr5a2, 2310016D03Rik, Dsc3, A730043L09Rik, 4930578I06Rik, Potefam1, Duoxa1, Fam3b, Hhex, Prr23a2,
Rnf148, 4933406K04Rik, Vwa5b2, A430090L17Rik, Capns2, Ncam1, Gm5860, Ctnnd2, Or8g24, Sync, Ncmap, Or10j3, Gsdma3, Nbl1, Rtl3, Grm6, C4a, Scgb2b26, D630029K05Rik, Oog3, Drd5, Cts3, 3100003L05Rik, Gm4224, Tspyl5,
Mamld1, Dmrt2, Mir146, Msantd5f9, Cacna1b, Hdgfl1, Il36a, Csf2ra, Btbd35f4, Pcdha3, Fmr1, Pcsk1, Or10h5, Or13c3, Gjd2, Zfp1005, Rcvrn, Tmem51, Mir3106, Arhgap6, Dcbld1, Gm17821, C130074G19Rik, Or3a10, Or5v1,
Pcdhb2, Nipsnap3a, Wbp2nl, Spmip4, Klhl3, Mplkipl1, Pcdhb3, Vmn2r-ps54, Nxf7, Zfp560, Rprl1, Cask, 4930448C13Rik, Rps6ka3, Egfem1, Dapk3, Cyp4b1-ps2, Hmgb4, Dync2li1, Fuca1, Abcc12, Map4k3, Fbxl2, 9030624G23Rik, Sycp2,
Krtap6-1, Or56b1b, Loxl1, Iqcf1, Hapstr2, Galr2, Pramel16, Adra1b, Tbc1d30, Cyth4, Cst12, Krtap26-1, Zfx, Rnf113a1, Chat, Or14a256, Shroom2, 1700067P10Rik, Hccs, Spdef, Gm6329, 1700030F04Rik, Efcab6, Lhx3, Cldn13,
Nlgn1, 2610005L07Rik, Serpina1d, Spsb4, Ston1, Saa4, Gm904, Ube2ql1, Hsd3b5, Adam28, Or10al4, Gstm6, Mkrn3, 5430440P10Rik, Pdx1, Klc3, Sgo2b, Mir1948, Or8k53, Spo11, Meg3, Irx2, Lypd6b, Tmprss2, Slc38a4,
1700109G14Rik, 4933424G06Rik, Gm4265, Ssr4, Gm7538, Pom121l12, H2al2b, Gpc6, 4930465M20Rik, Gm14403, Cdh4, 1700112H15Rik, 4922502N22Rik, Alyreffm1, Uchl1, Gm4371, Oxct2a, Ppef1, Trim52, Tdrd1, Jhy, Cfap92, Nckap5, Tmem45a, Or1ad6,
Shroom1, Ldhal6b, Apoc1, 4930470P17Rik, Septin14, 4930467D21Rik, Trim54, Btbd35f17, 4933406F09Rik, C1qtnf4, Pcdhga6, Rhox10, Dio3, Dpysl4, 1700020N15Rik, Gm833, Rbbp8, Dpf1, Alx3, Hsd3b2, Mrln, Dab1, Triml1, Cks1brt, Kcna6,
Galnt6, Mir382, Defa24, 4930519F09Rik, Idh3g, Plce1, 1700020L24Rik, Prdm2, Heatr6, Cavin3, Lyz3, Kcnab1, Zfp579, Slc44a5, Zrsr2-ps1, Tacr3, Grik1, Foxd4, Cdr1, Mir300, Htatsf1, 1700010B08Rik, Or5e1, Mir882, Mb21d2,
Ddx17, Cytl1, Spag8, Camk1d, Zfp92, Zfp984, Nudt15, Defb36, Mir329, Pcdhb22, Rasgrf2, Defa3, Mc2r, Rbm10, Phf6, Fzd10, Or6c2b, Pgcka1, Pcsk9, 4933412E12Rik, Smarca5-ps, Stx1a, Gm12295, Prr23a3, Mir409,
Or51af1, Znrf4, Wfdc12, Htr5b, Map6d1, Pramel19, Btbd35f23, Cdh3, Bdh2, Ccer1, Ube2l6, Or2y7, Alyreffm10, Or4a77, Pramel7, Ct55, Peg3os, Capza3, Stag2, Serpina1f, Mpdz, Oplah, Teshl, Dnah6, Heatr5a,
Fbxo46, Unc13c, Actr10, Sfi1, Fthl17a, Ogfod2, Mir376a, Gm10488, Alyreffm6, Fads2b, Dnajb3, Septin10, Krtap13-20, Hdgfl3, Ptpn20, 9130015L21Rik, Cdh15, Csta2, Grin3a, Angptl6, Cdh8, Gm19303, Catsperg2, Tnp1, Cypt4,
Krtap19-5, H2-Q10, C77370, Pcdhga11, Foxq1, Pcdhga8, Syt1, Slc6a5, Chrng, Dmrt3, Tmbim1, Gm10731, Or5au1, Or11m3, Prr30, Tmem171, Alyreffm8, Eif1ad4, Ubl5b, Or3a1c, 1700030N03Rik, Ephb3, Tafa3, Spag16, PIH1D3,
Zfp991, Gm17019, Pramel6, Deup1, Fbxo40, Lsamp, 4933404K08Rik, Kcnf1, Cdkn1a, Mir431, Pdzd4, Znf41-ps, Krtap13, Gm14295, 4921509O07Rik, D430036J16Rik, Shcbp1l, Aebp1, Alyreffm14, Mir376c, Col19a1, Bcor, Or52p1, 4930515B02Rik, Or10q3,
Pcdhgb2, Nrbp2, LOC100861978, Olig2, Jkampl, Cd4, H2-M2, Klf12, Npas3, Cldn18, Or5p80, Ndufb11, 4930548J01Rik, Ppp1r36, Or2b4, Gm13944, Trim63, 4933421I07Rik, Fer1l4, Insyn2a, Arhgap31, Naip1, Cdhr1, Fam47c, Vmn2r121,
Slc2a7, Kbtbd7, Clic6, Foxp2, Cdkl4, Zfp9, Ccdc90b, Slitrk1, Gpr156, Sult2a2, Lhfpl4, Or4d5, Ces1e, Gm3143, Vmn2r63, Gm15097, Cadm1, Zbtb40, Obox1, Mir1193, Pla2g5, Ddo, Gm21276, Atp1a4, 6430706D22Rik,
Apoo-ps, Or14c45, Gm7337, Speer4a1, Iqcf4, AF366264, Klf2, Sidt1, Rgs8, Kif3a, 4931429L15Rik, Trim71, Foxb1, Ang4, Pcp4l1, A930012L18Rik, Tmem51os1, Bicc1, Slfn10, Mgat3, Mrgpra4, Nxph1, Selenon, Reep1, Sp140l1,
Adh7, Nol7, Ces1d, Lrp1b, Rp1l1, Or2d36, D730050B12Rik, CYPT10, Sult2a4, Gm2721, Gm15217, Mir376b, Drd2, C4b, Psg28, Amy2a5, Ide, Rap2c, Pcdhb7, Sox14, Alx1, Serpina1c, Mmp25, Lrg1, Kl,
1810014B01Rik, Gm12070, Nrg2, Plcxd3, Elmod1, Scg3, Pxt1, Zfp74
